# PMC3229113-gmb-34-1-587-suppl1.pdf-3-MYLK4 MYLK4

Organism: Homo sapiens
Source: Enrichr library Rummagene kinases
Set type: gene sets mined from supplementary tables of open-access papers
Resource: https://rummagene.com/

Genes (45):
- CDK10 (cyclin dependent kinase 10)
- CDK19 (cyclin dependent kinase 19)
- CDK2 (cyclin dependent kinase 2)
- CDK3 (cyclin dependent kinase 3)
- CDK4 (cyclin dependent kinase 4)
- CDK5 (cyclin dependent kinase 5)
- CDK6 (cyclin dependent kinase 6)
- CDK7 (cyclin dependent kinase 7)
- CDK8 (cyclin dependent kinase 8)
- CDK9 (cyclin dependent kinase 9)
- CHEK2 (checkpoint kinase 2)
- CSNK1A1 (casein kinase 1 alpha 1)
- CSNK1D (casein kinase 1 delta)
- CSNK1E (casein kinase 1 epsilon)
- CSNK1G1 (casein kinase 1 gamma 1)
- CSNK1G2 (casein kinase 1 gamma 2)
- KALRN (kalirin RhoGEF kinase)
- MYLK (myosin light chain kinase)
- MYLK2 (myosin light chain kinase 2)
- OBSCN (obscurin, cytoskeletal calmodulin and titin-interacting RhoGEF)
- PHKG1 (phosphorylase kinase catalytic subunit gamma 1)
- PHKG2 (phosphorylase kinase catalytic subunit gamma 2)
- PIM1 (Pim-1 proto-oncogene, serine/threonine kinase)
- PIM2 (Pim-2 proto-oncogene, serine/threonine kinase)
- PRKD1 (protein kinase D1)
- PRKD2 (protein kinase D2)
- PRKD3 (protein kinase D3)
- PSKH1 (protein serine kinase H1)
- SPEG (striated muscle enriched protein kinase)
- TPTEP2-CSNK1E (TPTEP2-CSNK1E readthrough)
- TRIB1 (tribbles pseudokinase 1)
- TRIB2 (tribbles pseudokinase 2)
- TRIB3 (tribbles pseudokinase 3)
- TRIO (trio Rho guanine nucleotide exchange factor)
- TSSK1A (testis specific serine kinase 1A (pseudogene))
- TSSK1B (testis specific serine kinase 1B)
- TSSK2 (testis specific serine kinase 2)
- TSSK3 (testis specific serine kinase 3)
- TSSK4 (testis specific serine kinase 4)
- TSSK6 (testis specific serine kinase 6)
- TTBK2 (tau tubulin kinase 2)
- TTN (titin)
- VRK1 (VRK serine/threonine kinase 1)
- VRK2 (VRK serine/threonine kinase 2)
- VRK3 (VRK serine/threonine kinase 3)

Study: PMC3229113
